Set: KEGG_MEDICUS_REFERENCE_LAMP1_TRANSPORT_FROM_THE_ENDOSOME_TO_THE_LYSOSOME
Species: Homo sapiens
Database: MSigDB 2026.2.Hs, KEGG MEDICUS pathways
Description: Pathway Definition from KEGG: LAMP1(endosome) -- (AP-3+BLOC1) -> LAMP1(lyso). LAMP1 transport from the endosome to the lysosome. Pathway ID: N02018. Pathway type: Reference. Pathway class: nt06550 Lysosome biogenesis.
Exact source: N02018

Members (16):
AP3B1 AP3B2 AP3D1 AP3M1 AP3M2 AP3S1 AP3S2 BLOC1S1 BLOC1S2 BLOC1S3 BLOC1S4 BLOC1S5 BLOC1S6 DTNBP1 LAMP1 SNAPIN
